GO term: auditory receptor cell stereocilium organization
Species: Canis lupus familiaris
Database: Gene Ontology annotations
Description: A process that is carried out at the cellular level which results in the assembly, arrangement of constituent parts, or disassembly of a stereocilium. A stereocilium is an actin-based protrusion from the apical surface of auditory hair cells.
Identifier: GO:0060088
Synonyms: auditory receptor cell stereocilium organisation
Parent terms: is a inner ear receptor cell stereocilium organization; part of auditory receptor cell morphogenesis
Aspect: biological process
Evidence codes: IBA biological aspect of ancestor; IEA electronic annotation

Genes annotated directly (2):
- TPRN (taperin): involved in, IBA; IEA
- WHRN (whirlin): involved in, IBA; IEA

Genes annotated directly: involved in, IEA (4):
PLS1, PDZD7, MYO3B, CLRN2
